# left ventricle (part 2 of 2)

Organism: Sus scrofa
Source: TISSUES (Jensen lab), experiments channel; confidence from 1 to 5
Aspect: BrendaTissueOBO

The ventricles are the two lower chambers of the heart. The left ventricle is the chamber that receives blood from the left atrium and pumps it out under high pressure to the body via the aorta.

Genes annotated directly: confidence 1, Cardiac proteome, continued:
TXNDC15, SYMPK, PLAT, PODXL, EMILIN3, PDE4B, GMPPA, PAIP1, SMIM11, OXSR1, LAMTOR4, KALRN, P3H1, PRUNE1, NLRX1, MTERF3, MAP2K7, RPL26L1, COPA, STAB1, PI4KA, RSRC2, PDCL, ZC2HC1A, PAK1,
SCAF11, YBX1, MKLN1, MAPK1IP1L, PNPLA6, SMCR8, FAF2, MTARC1, SLX9, NT5C1A, BABAM1, VCAN, CSNK2A2, ARF6, ECM2, PTBP2, PRPF4, PROS1, JMJD6, DXO, FIBP, OGT, GMPS, ARHGAP5, NACAD,
MANF, INMT, COG6, STX2, ACSL3, CHD3, DMD, EVI5L, THBS4, NUP160, KLHL21, ATP6V0A1, PRSS55, INTS9, RDH14, PLPP7, GIT1, MSL1, SCO2, GCN1, MRPL3, CDC37L1, MAPK14, DCAF8, SIN3A,
HDHD2, TMEM201, PARS2, ARID1B, SDE2, CDK5RAP3, RIPK1, GTF3C4, TUT1, PRP4K, FCHSD2, LOC100152536, RBPMS, CAMLG, STARD7, MAPDA, SDC3, XRCC5, TCF4, TMEM143, SEC11A, TMED10, PHF6, FUCA2, STX6,
NUP93, PPP1R8, AIP, LOC102159861, BORCS7, NTPCR, IQGAP3, EEF1E1, BABAM2, HERC1, CES3, RAPH1, DNAJA1, ARHGAP1, SLC20A2, MRC2, SMAD5, FANCD2, CCNY, SH3PXD2A, CDK9, ITIH3, FXR2, NDRG1, NUBPL,
EPS8, POLR2J, CBX8, RPS23, ANGPTL2, RPN2, GNL3, ZNRD2, ALOX15B, RAB35, LIPA, ABRACL, CHMP2B, A0A5G2R996_PIG, USP40, MRTFB, HNRNPC, PPP1R3D, BLOC1S5, FETUB, CFAP410, NCALD, VPS53, GRB10, PPCDC,
LOC100621287, TRIP11, RNASEH2B, TTLL12, EFTUD2, THRAP3, SZRD1, ARF1, CREB1, CDK2AP1, GPATCH11, SLC30A1, VAT1L, C8orf37, PGLYRP2, GAP43, PEX3, MCEE, MRPL20, MYL12A, BLVRB, ATP6V1A, ABCC9, GEMIN5, FBXO22,
PSPH, SLK, DPT, UBE2H, SGSH, ESYT2, ANGEL2, MCAT, LOC100157391, SMYD4, NUMBL, AKAP11, VAPA, TTPAL, CDS2, NOPCHAP1, NME7, PM20D2, TACC2, BROX, MKNK2, F5, ARHGAP35, KIF21A, ANKRD13A,
TRAK1, ANPEP, PLCB3, CD151, U2AF1L4, ARFGAP2, URI1, PRRC2A, MRPS26, CHGA, ADAMTSL4, SFXN3, MYOT, XIAP, ZNF148, PDK3, NENF, DOCK5, FAM171A1, CNDP2, PBDC1, CCDC85A, MYO1E, ATXN2, HEATR5B,
INPP1, SMARCA2, CENPV, ATP1B2, MAGED1, ZFAND1, SMYD2, GLYCTK, S100A11, HELZ, ATP1B3, COL6A5, ERGIC3, S100A8, UBXN6, NUCKS1, SUPV3L1, DNAJC17, APOM, DEPTOR, IDE, CSRP2, ATP6V1G2, PRRC1, PPP1R14C,
VWA5A, LAD1, PCDH7, RBFOX1, BSCL2, CTR9, TEP1, PON1, MYO5A, POLR1E, LOC100522887, PIP4K2B, ACACB, ATAD3A, NT5E, BLOC1S2, NDUFA6, ZNF768, IRF9, CD109, RBBP7, IPO11, CACNB2, NRP2, TRAPPC4,
HERC4, DENND4C, SEMA3C, LOC102162486, HDGFL3, IRAK1, TUBB4A, ATAT1, TIMP3, UBE2L6, TMEM109, JPH3, LMOD2, TRMT10C, PIK3C3, SMPD1, NME1, BLOC1S1, A0A5G2R9S5_PIG, PDLIM4, GRB2, GCDH, PLD2, RBMS1, FHAD1,
SPARC, DPM1, CRYM, MRPL42, EIF3G, CDKN1B, LOC100512926, PSMG3, SLC25A40, CAMK1D, MRPS15, GFER, PHKG2, SAV1, RFK, EXOC4, GFAP, VEZF1, TBX20, CTSS, RNF41, CACNA2D2, SERPINA6, GNPNAT1, HBZ,
PIP4K2C, ATP2B3, TIGAR, NDUFB5, MYOF, TRIM59, SEC61A1, PTAR1, ZFR, RAF1, ANGPT2, AKAP12, VPS26A, UBE2O, SELENOM, CMBL, BCL9L, RBM10, TOR1A, RYBP, SECISBP2, RRAGC, SMAP2, VPS39, DND1,
FASTKD2, URM1, MYBBP1A, ERGIC1, PRSS23, ROBO4, GATC, FAM168A, ATG16L1, IPO13, GALNS, SRF, ARRB1, MYOZ2, KIAA1217, NOP56, APOA4, GNAI3, LMBRD2, CCSER2, HMGN3, RBM19, TMEM259, SYNPO2L, STMN2,
R3HCC1L, LOX, DRAP1, HGH1, STN1, FGF13, GLE1, EOGT, DDAH1, ZNF146, BZW2, ITGA2B, RPS11, FLAD1, ICA1, CROCC, HSF1, KRT27, GOLM2, IFT27, ARHGAP24, AMDHD2, MIER1, METAP2, CGNL1,
SOD1, MFSD1, GEMIN6, PPP1R13L, USP48, AGPAT5, PHF1, PECR, KATNB1, C2CD5, TRRAP, TOM1L1, SSH3, GPSM3, GSR, C6, SLA-6, SRP68, CDK2, NME6, FBLN2, ZFAND2B, NDUFS5, IRAK4, GALNT7,
DNAJB12, CACUL1, LCAT, SYDE1, RAD50, WDR33, CRTAP, FAM32A, PFDN2, MEIS3, ARID2, OSBPL1A, TSC22D3, RAB11FIP2, DNAJB1, EMILIN1, DMAC2L, VPS13D, POU2F1, IARS1, LRRC7, KRT8, SEPTIN6, NUCB1, NCCRP1,
THSD7A, ATP6AP2, BOLA3, PANK4, SCG3, CAMKK1, ZC3H13, GLYATL2, SCLY, BCL10, UFC1, DNAJC2, COPS9, GPALPP1, BCKDHB, HMG20A, LYRM1, BGN, TNS3, TNIP1, AKR7A2, SHTN1, URGCP, DHRS13, MFF,
LARP4, PTBP3, PTPRJ, FAM219B, MAP3K15, TNNT1, DVL3, CFAP36, DNAJC19, MTPAP, CRIP3, DPF2, AP1S2, SEPTIN8, MCM3, SMAP1, ERP29, ABCF2, PPP6R3, BRD2, SNTA1, SEPTIN11, TCOF1, SDHD, UBLCP1,
TTI2, ESF1, PARP9, S100A4, ARL2, MRPS22, PTPRO, GTF2H3, JCAD, TMEM258, ASB13, PSMD3, STX12, MAP1B, GLTP, NAMPT, TNK2, THBD, ANKMY2, SGTA, HSPA12B, DIP2B, F1SSK4_PIG, UNG, TLN2,
CCDC102A, TNS1, DHX16, MUL1, PIGN, RAD21, WDTC1, ARMC1, CD34, FBH1, ELP1, TRIOBP, TNNI1, GIT2, SUOX, ABCB8, BOD1, RALBP1, OSBPL11, FLOT1, MRPS2, CAMK2G, ARF3, UBTD2, ZNF703,
CARNMT1, LOC100525346, CDH13, LIG3, HSPH1, TEK, TECRL, AP1B1, SERPINB8, ASH2L, BRD4, OSGEP, ELOVL1, RAB11B, KANK3, FDXR, AFDN, CDK4, RALGAPB, PANK2, TRAM1, HAPLN3, SLC4A7, SMC1A, HSPA13,
PPP2R5C, CAPG, PLEKHF1, ITGB2, ARHGEF17, FBLN5, PIGS, AGO2, SIRT5, INIP, SESTD1, LOC100739087, RBM15, RAD23A, SORBS2, CIBAR1, FUNDC2, RBIS, PXK, VPS13A, GFPT1, SHE, TUBB2B, KRT2, PPM1F,
ACYP1, ANKRD40, POLR2E, PPP1CA, ADD2, ODR4, BIN2, ATE1, STK39, BIN1, PRMT9, PADI2, SH3PXD2B, CAMK2A, CUL5, CBX3, EIF4E, SNX9, NCOA7, TMX2, TASOR, MBLAC2, VEGFB, FMNL2, BUD13,
POLE3, CUX1, NCOA6, C12H17orf75, ARHGEF18, SAFB2, PHF11, NKX2-5, CALCOCO2, ATRX, NT5C3A, RMND1, SERPINA7, FILIP1L, RNASEH2A, CTPS1, WDR7, ZER1, EMILIN2, TM2D2, RUFY1, STX16-NPEPL1, ARHGAP17, TMEM120B, NCBP2,
ASAP2, SPATA20, DVL1, NUCB2, STXBP6, TMA7, NCKAP1, RTCA, CLNS1A, SELENOP, ARAP1, MRPL24, ADA, ASAH1, RPS6KA5, TXNRD1, FUBP1, SNX12, RALA, PRKCSH, HIP1, STRN3, PURG, MTDH, TDRD9,
DPYD, IQGAP2, RMDN3, SLA-11, TIAL1, PROCR, AUP1, MED17, SEPSECS, SUMO2, POM121C, ASPH, ABLIM1, C4BPA, MICU2, SACS, CTDSPL2, GLIPR2, STXBP4, PKIA, CAMKK2, STK11, ATOX1, NUP43, PSMD9,
TCEAL1, RAB18, SLC8A2, PRPSAP1, KY, FBL, RPL34, ARHGEF12, TAOK1, UROS, FDPS, MATN2, PMF1, STRIP2, DAZAP1, QSOX1, PRKDC, SRP19, GON7, GLMN, PAG1, SELENOS, FYTTD1, TUBGCP4, TXLNG,
LOC100624077, PLEKHA1, COX7A1, DUSP19, TBC1D8B, DNAJB2, RPL18A, MRPS5, ACAA1, MPDZ, TRIO, SH3BP5L, ATP9A, ETFRF1, RASA3, COXFA4L2, GABPB2, ELF2, SLC2A3, MEF2A, CAB39, NUFIP2, TMEM65, CDK17, SAMD4B,
FAU, MRPL40, MADD, FYN, CCDC28A, ARHGAP18, PFDN5, TXN2, TAF1, TRIM65, PPP1R14A, EXOSC7, HSPA12A, BLNK, CDNF, BNIP3L, ACSM5, SEC11C, CDK16, ZNF777, LAMA2, BAG2, VPS37C, PLD4, MED14,
PCID2, NEK4, SLC44A1, PDAP1, SH3GL1, STOX1, NDUFB11, DMAC1, STRBP, SAA2, IGFALS, COG4, DCPS, INPP4A, MIF4GD, DAPL1, RABAC1, EPB41L2, ROBO1, EHHADH, VPS26C, CHMP5, RCHY1, GSK3B, LOC100622780,
RSC1A1, ADAM17, RAB7A, ASB18, STK25, RBM42, SNRPG, SYNE3, THRB, TRMT1L, ANKIB1, UIMC1, TMED7, UBE2G2, MFGE8, CTSB, ZFYVE19, ALDH9A1, SIL1, DPY19L1, PCBD1, TRAPPC2B, AMPD3, PLBD2, CDK11,
PSMD1, PDE7A, LSG1, DDX3X, MRPS28, TRIM68, CDK18, PI16, RAB5A, GMDS, EXOC3, SAP18, EXOSC3, PPP1R3G, STAT2, RNF5, SUMF1, TOP1, SDCBP, ADGRE5, NUDT5, FBXO30, PPFIBP1, EGFLAM, BZW1,
COQ10B, TRIR, METTL9, ALDH1L2, MECP2, SRGAP2, PLEKHA2, NAPG, AGA, TAF4, FUCA1, UGGT1, NEDD1, GOLGA1, CCNYL1, NPC2, ZSWIM8, HMGN4, PDPK1, SET, BET1L, CIAO1, PJA2, RTKN, TSPAN14,
F8, TSLIG3A, PFN2, SPTY2D1, LOC100157017, SND1, SERPING1, LYPLAL1, MCC, NEK1, LNP1, BRIX1, MRI1, AFG1L, ANO6, SORBS3, PPIP5K1, CAPN7, GATB, PCCA, VAT1, HS1BP3, HOMER3, METTL3, TSTD1,
ARL6IP5, CA14, SETD1A, MBP, TSC22D4, GLS, PQBP1, CCNT1, SMC4, GBA1, HOMER2, PARP4, SETBP1, PAFAH1B2, BPNT1, HDAC6, PPP4R2, ADAM10, YBX2, CCDC146, TSFM, PRPH, CLCC1, NFKBIA, RAB4A,
MAX, MOB1B, KCTD12, EXOSC10, NOS3, DNPH1, GNG10, SRSF11, NEB, PRXL2B, ANG, FCHSD1, INTS3, NEURL2, IBA57, GMFG, CORO1C, ALAS1, FIG4, EML5, HCLS1, GLUL, ENPP2, MRPL38, TRAPPC13,
HNRNPLL, SNTB1, EFR3B, MICALL1, MYH13, TBC1D1, NUDT3, AK4, PAQR9, PAXBP1, NEK9, UBR4, SNX32, FAF1, NUDT16, PPP2R5A, XPA, FGF2, SLMAP, BORCS5, BCLAF1, NDUFB3, LOC100624648, TMF1, ZPR1,
PTX3, BORCS6, UBAP2L, SNRNP200, FAR1, COIL, ZRANB2, ABI1, POPDC1, ILKAP, ANKRD44, USP9X, MSRB3, P4HA1, EMC7, RARS1, CITED1, DMTN, TMTC3, NUB1, TMBIM6, ADSL, SMARCD1, SPCS2, SLA2,
PIK3C2B, GMPR, PTPN12, RPL22L1, ZC3H15, CLIC4, RABGEF1, FERMT2, C16orf91, PTGFRN, LRRK2, NAA30, SIRT2, MTSS1, LIMA1, AKAP6, WASHC1, TUBB1, IVNS1ABP, AKT3, LETM2, NECAP1, FASN, HDAC3, MCRIP2,
CAND2, BAG3, PLEK, RANBP1, EXOSC1, PLXND1, GGH, PHYKPL, SMCHD1, LUC7L, L2HGDH, BAIAP2, DHPS, RPP38, APEX1, UBR5, CHCHD5, ZC3H8, EFL1, CHUK, VTI1B, MED11, MEIS2, TBCK, LIMD1,
EIF4E2, SEPTIN4, BASP1, NAPA, GRN, DERA, COL11A1, PARP3, BICD2, TECTA, ARL6IP4, PLCB1, BACC1, MTMR9, BNIP1, YIPF6, AIMP2, PYCR2, POLR2H, PPM1B, VARS1, MTCH2, THNSL1, SRPK3, SRRT,
ERI3, MYEF2, TIMM8A, ARPC1B, PRRC2B, ATL2, NAV1, NSRP1, POLR2D, DCAF5, RILP, FKBP2, LOC100512873, COQ4, CLPX, RIOK3, ARHGAP4, ZNG1, PPIB, POLR3A, GFM1, NOAZFP, DNMBP, ERG, BIRC6,
PI4K2A, DIAPH1, GHDC, SMARCA5, PDYN, COMTD1, CTBP2, SDF2, CHMP3, FHIP1B, CD44, LTBP1, MEF2C, MTCL1, DIMT1, MRPL16, SDHAF2, LIG4, POLR2B, EIPR1, FAM114A1, SLC3A2, RPL21, STX4, PNPT1,
EVI5, API5, KLKB1, ZFYVE21, PSMA2, ABRA, SRSF10, CCK, COL4A2, AARS2, PGRMC1, KHNYN, TRNT1, C19orf53, LYN, RPA2, CTCF, AP1G1, CD68, THUMPD3, RASGRP2, PHACTR2, SRSF2, OAS1, MSH3,
NOP2, FBP1, ALDH7A1, SLC16A7, SLC25A22, XPNPEP2, LAMP1, SIN3B, PALS2, ARID4A, CCDC47, TOR1AIP2, OTUD4, IQGAP1, GALT, CASP10, THAP11, NDE1, TGS1, TXNRD3, FKBP5, ITIH5, MACROH2A2, PALMD, SFXN5,
PITRM1, GRIPAP1, SLC25A15, PRDX4, GLRX3, IRF2, RAB3IL1, CKB, NDUFS4, CNN3, HDAC10, AKAP8L, DOCK11, CES1, SRSF5, CIAO3, TBC1D5, HDAC7, TNXB, LSM7, DYNLT1, STAT5A, DNASE2, SRRM2, NRAS,
PDGFRB, A0A5G2QKX6_PIG, GUF1, TCAF1, DPF3, SULT1A3, TMOD3, SLC4A3, LRRFIP1, SSR1, RXRB, PEX16, KIF2A, KIF1B, SPAST, NSUN2, EML1, VAMP2, PEPD, USP2, SNW1, MASP1, KATNAL1, RRS1, PSMB3,
APOF, TCAP, HNRNPA0, NRF1, SMARCC1, SMG7, OSBPL9, BAZ1B, TUBGCP2, ALS2, CMAS, ITM2C, MTMR1, UCHL1, SMPDL3B, TAX1BP3, ALOX5AP, SH3D19, RPIA, TIMM22, QRICH1, C5, VPS51, TMLHE, OAS2,
PJA1, PRKCE, MRPL45, HPGD, RWDD4, RAB4B, ZNF787, OGN, I3L7W9_PIG, LNPEP, ITSN1, GAPVD1, LIG1, ZNFX1, CLCN3, MYO1F, DSTN, C9orf78, PARVA, AMBP, EDEM1, USO1, SLC25A5, RPS29, SGPP1,
UFL1, CFL1, PPP3CB, ABCD3, RRP1B, TP53BP1, UBP1, HYCC1, ADI1, SLC35B2, RPAP1, NDUFAB1, LOC100520401, APEH, REXO2, SRSF12, INTS14, IFIT2, TDRD3, GDI1, RIT1, CUL3, ANP32A, SERPIND1, RHOA,
STAMBP, MTHFR, RETN, GLG1, VLDLR, TRAPPC6B, TMEM40, NMRAL1, PHYHD1, NUP153, PGP, GUCY1B1, DPP3, RTF1, CHCHD2, SWAP70, SMARCC2, ZFYVE9, SEPTIN5, VPS37B, AZGP1, GOLGA5, OSTF1, CPD, HDDC3,
VWA8, TFB1M, POLR2G, FRAS1, SNAPIN, MPZL1, S100A14, GAB2, EIF4G1, NFKBIB, UBE4B, CBR1, ATP7A, CPEB4, DYNC1LI2, SAMM50, PYROXD2, WIPF3, DHRS7, ANXA7, SIAE, NSUN5, EIF3K, EXOSC9, CPPED1,
FIS1, MALT1, DGKK, METTL22, LIPE, MTUS2, PECAM1, PLPP6, NSUN6, SOD3, PURA, NDUFA12, GIMAP4, F13B, DYNC1I2, FBXO40, A0A286ZS34_PIG, NUDT21, MCM5, MTERF2, ZFTRAF1, KXD1, C6H19orf33, DNAJC1, POLR1A,
CXXC1, HNRNPAB, CEPT1, MTO1, CMTR1, MCCC1, UNC45A, ENTPD5, ALPK2, OGFOD1, CALCOCO1, LRRC39, PDIA2, GATM, SRI, NEDD4L, FKBP14, SLC25A13, DCAF7, CDKN2C, GPRC5C, DCN, TMEM126B, RASAL1, H2AC20,
PML, DAPK2, DYNC1H1, AGFG2, LYAR, LOC102163533, SKIC8, MAN2C1, RBM4B, UBE3A, NOL9, GPLD1, GPAT4, CCDC170, PARD3B, KHSRP, SAR1A, SAMD4A, ENPEP, MRPL50, TMEM186, CRABP1, ATP1A3, MSTO1, NAA38,
LAMTOR5, SMAD3, HDGF, BANP, GAS7, RPL23, PPP6C, AGAP1, DSG2, GOLM1, TRIP10, NUDT19, WDR5, COL5A2, PUM2, RPAP2, RPS6KA1, SEPTIN10, DGKB, SYT7, CHD7, PCDHGB1, RMND5A, XPO5, EXOG,
CD14, EIF4A1, EIF2S2, SSB, UBE3B, PPP1R3F, ZFAND6, DNTTIP1, PRKD3, FAH, ATP13A3, CPSF6, HK3, SMU1, NUDT12, LZTS1, BLVRA, HACL2, CD63, MTMR14, SNRPA1, SEC13, DENND4B, MYPN, ZC3H14,
VPS16, MAST2, USP25, PLCXD3, EBP, CCDC22, CERCAM, RAB17, SAA4, EPHA7, GUCY1A2, YTHDF2, I3L9K8_PIG, DYSF, CPN1, ZNF830, NPG1, LSS, PRKAA1, EIF3E, TRIM32, MARK1, PAXIP1, IMMP1L, SPATS2L,
PSMA8, MAP1LC3A, ERLIN2, F1SF34_PIG, GCLM, LAMTOR2, DDX56, EXOSC6, CYP27A1, PC, DMAP1, NXF1, PHF20L1, GPRASP2, REEP2, CREG1, DOCK7, CLPP, CCDC80, RRAD, CKMT1A, FSCN1, PLPP3, ECPAS, PCDH1,
VPS36, MAP2K4, IMPDH1, NSD3, SMTN, YPEL5, LSM2, SULF2, PGM2, MX2, F9, PIK3R4, DDX39A, EML2, SEC63, DCAF11, SNAP25, CETN2, NASP, OLFML1, DLG2, ADPRM, C9orf64, DNAJC13, RAB23,
CAP1, FNBP4, CHID1, ASCC3, BLOC1S6, CDC26, BCAR1, PPAN, DDHD2, ARL3, SCAPER, MAPKAP1, SRSF9, CDV3, TRMU, SASH1, VPS33A, FAM53C, EHMT2, POLD2, NIP7, AVEN, TMX4, MAGOH, ATP1A4,
SPTLC2, LXN, TUBG2, GORASP2, YIF1B, MRPS33, F1SF13_PIG, C4H1orf52, GRSF1, KLC4, CEMIP2, ABI3BP, GGACT, PPP2R5D, PXDN, RNF40, TINAGL1, NUP50, OPLAH, DYNC2I2, LVRN, PPM1G, EXOC2, TIPE3, SCAMP2,
RBP7, ADGRA2, AP1S1, WDR77, HAUS7, ASB11, STING1, ATP1B4, SMS, C1orf21, GID8, SDC2, MAP1S, TMSB15C, TSLIG1, RPL35, GLA, MMRN2, ACSF3, LHFPL2, NDC1, SCYL2, STRADB, USP7, HRH4,
ALG5, EBAG9, CSPG4, ARL6IP6, HDDC2, DNMT1, HMOX1, SUMO3, MRPL39, SKIC3, COG3, PET100, TMEM41B, RETREG1, LPGAT1, SPN, STAT5B, TP53BP2, CXADR, SMARCB1, MOV10, ARPC3, CRELD1, I3LSZ9_PIG, ABLIM2,
EYA3, RNF25, IGF2BP2, RPS2, CHN1, ACOX3, RANBP3, CLYBL, KANK1, DPCD, THOC7, LARP4B, RAB9A, ACP6, AGPAT3, FXR1, C6orf136, HACL1, C4BPB, TRIP12, PXDC1, PHAX, UCHL3, MAD1L1, ARHGAP21,
CELF1, OPTN, RPL11, VCAM1, RORA, GKAP1, ATPAF2, CDC42BPB, OXNAD1, ECHDC1, FUS, FHOD1, MORF4L2, RARS2, FAM151B, NCOA2, RRM1, TXNDC12, GFM2, TRIM52, TMEM223, INTS6, PIR, SLA-DQA, SSPN,
MYH8, PRPS1, MRPS31, PPP5C, UBXN1, NPTN, RFLNB, REM1, CDK12, SRFBP1, CYFIP2, THOC2, WDR26, HMGXB4, IFI35, MCU, CTDP1, IPO4, STRAP, SH3GLB1, CTNND1, SCAMP3, RRM2B, PDP2, PATL1,
IPO5, IL1RAP, PSIP1, INTS11, A0A286ZNZ8_PIG, RSPRY1, NUMA1, PDCD2L, RAB2A, SSBP1, NELFA, C2orf88, ZNF232, STAU2, MIPEP, MAP1LC3B, MRPL48, FSD1L, TARS1, WFDC1, ANKLE2, VPS35, DENR, SCRN2, SUN1,
MACO1, PGAM5, SEC22B, GSPT1, DTD1, ABI2, WASHC3, TCAIM, VPS11, CD55, TOMM7, ZFP62, SNX30, COMMD9, DLGAP4, MLH3, ZYX, PSMA3, NFX1, FKBP8, POLD1, LOC102165807, ANK2, CPEB3, PPP1R12A,
DHTKD1, VPS45, AIF1, HECA, NCK1, GPAT3, STRN, TMED5, CDK14, HOGA1, RAP1GAP2, COA4, FYB1, COG8, TDP2, AACS, LRRC47, ITSN2, SEMA4C, COMMD1, RPS6KB2, FES, CST3, CFP, LIPT2,
TRAFD1, HOOK3, C5orf51, SELENOF, CNPY2, COG2, CNGB1, ATP13A1, PTEN, ELAC2, ARFGEF2, PIP4K2A, NSDHL, CCDC127, INA, WDR37, ITGA3, RPS15, SNRPF, SRP54, CHM, CRELD2, PDZD8, ABCB7, CDIPT,
GNB2, NFU1, RFX1, SEC24B, JPT1, CLP1, SBK2, LOC100519675, ALDH16A1, ADD1, NELFCD, NARS2, UXS1, PTDSS1, ATP2B1, OTULIN, GARS1, CTH, SLC2A4, NISCH, MPI, C4H8orf33, KIF5C, RFC4, SVIL,
PHC2, SBF1, DIABLO, DNTTIP2, SMAD4, MRE11, ADGRL2, DDX20, CNOT9, LOC100524239, GNAI2, UQCC1, LIX1L, PIN4, KYAT1, STK3, I3LND9_PIG, NUDC, YIPF5, PTPRM, LMF2, TENM3, OGFOD2, NOSTRIN, ICOSLG,
LEMD3, FKBP1B, SIRT3, TPST1, SARNP, TRIM23, PPP4R1, S100A12, FNBP1, HTT, ACE, ADSS1, PTS, MAP6, ATG12, KLC1, SLC25A20, UBAP2, TRAP1, NHERF2, PPL, MLEC, LOC110258087, TIMM17B, IDS,
VPS26B, AGFG1, RPS27, B3GLCT, ABHD14A, ABR, POLDIP2, PRNP, USP10, C2H11orf98, GLRX5, ACAT2, RNMT, EPB42, SCFD2, CUL4B, UQCC3, NUTF2, OSBPL8, DAB2, STX18, CTNNA3, RPS6KA3, APOD, SFXN1,
CAPZB, PLOD2, CUL7, MRPL43, QRICH2, LRRC34, WAPL, MVB12B, LOC100521688, PTPN1, SPP1, MAN2A1, HSD11B1, C12orf65, RSBN1, GRIA1, PLS3, MSH6, MRPL2, MRPL11, LAMA2-2, UBC, NDUFB7, LOC102161654, EFNA5,
MRPS25, ASB15, MTFMT, FUNDC1, MTFR1L, ERCC4, NPPA, CHD8, NAA25, RNF7, COX18, MGAM2, DGKZ, PRKCA, SNRPE, MID1, MORF4L1, UBQLN1, GRPEL1, PFKP, ARPC1A, BRK1, NOSIP, ARF5, FILIP1,
MRPL53, RCSD1, EIF4EBP2, GGA2, TPRKB, TFG, AMT, CDC34, TNPO2, CYB5R4, USP39, STK10, GPRC5B, TLR3, NOVA2, COQ10A, ABHD10, PISD, CCDC97, MMP2, LUZP1, AFG2A, PLCL2, PSMB1, ADPRH,
PGS1, HSD17B4, TAB2, SLC35D2, GOLIM4, COPZ1, RPRD1B, LOC100737981, RNH1, YARS2, NFKB1, GATAD2A, WDR64, OLFML2A, PTPMT1, SAAL1, RHOB, PMS1, CORIN, OBSL1, NT5C2, PDK1, MTRF1L, LOC100521877, CLEC14A,
CINP, PMVK, IGF1, ARGLU1, FBLIM1, MAN2B1, DCBLD1, PTMA, DHFR, GANAB, PPIH, PCNP, KLHDC4, RAPGEF2, PHOSPHO1, USP14, SYNRG, BLMH, DBN1, COL15A1, RPL14, ACOT8, MED18, PTGR1, PRCP,
REEP1, ATXN1L, C8B, CHCHD4, GLRX, ARHGEF2, NCKAP5L, UBE2Q1, NUDT18, DYNLL2, SCARA5, ANTXR1, SRP9, CD200, S100A9, DAGLA, CNRIP1, A0A5G2QDV5_PIG, LSM14B, TRMT1, PUS7, MEF2D, PRPF39, ATXN10, ECHDC2,
ELP5, ARPIN, SEC24A, POFUT4, APMAP, CEP68, PIK3CA, SCAF1, LOC100624650, EIF3D, PREP, SF3B2, ENPP1, STYXL2, GPN1, DDX50, RPL26, AFM, LOC110256581, FRYL, ITPK1, PFDN4, DTNBP1, DCTN5, NEMF,
NUP133, ELOF1, SNX1, HNMT, PTPN18, PTPN14, TTC7B, FAM50A, LMTK2, KARS1, NQO1, ACSS2, EHBP1L1, JPH2, N4BP1, MRPL35, LIMS1, CNOT1, RALGAPA1, MTMR2, PPP1R2, WDR18, F1SDC8_PIG, NAGLU, JAK1,
CNTF, TCEAL4, SHPK, MRPL44, HMBS, TJP2, SLTM, RNASEH2C, ARB2A, WIPI2, TBX5, CNOT11, TRAK2, SIRT1, RECK, UBE2D4, THNSL2, CDK13, CISD3, TKFC, ZNF428, PRKAG3, PSME3, CSF1R, PDP1,
METTL14, NFAT5, EBNA1BP2, MATR3, ARHGEF6, ERCC3, WWP2, ACTR5, DAD1, PSPC1, NSF, ITGA2, ATP6V1B2, NUDCD3, VTI1A, ATL3, UTP20, DENND10, ASB2, LOC100625049, DIS3L2, SUPT5H, JPT2, FBXO3, GPC1,
TRIM25, CD48, THUMPD2, CMPK1, PSMD5, LRSAM1, SLC25A1, CHMP4C, TRMT10A, SEC23B, NFATC1, SMARCD3, MCT7, APOBEC3B, NFATC2, RABEPK, ACTR3, YARS1, SRPRA, RABEP1, COQ5, SLC9A6, CHD1L, MAP2, NOLC1,
RHBDF1, LOC100739080, RBBP6, C9, MYCT1, HAPLN1, CAV2, BCAS3, POLR1B, USP16, ATG9A, CUTA, TCEA3, MICU1, GTF2A2, ASRGL1, ZNF691, DPP4, USE1, RNF207, ICAM1, MBNL2, TMEM230, A0A287B4H3_PIG, PPFIA1,
CFH, MARF1, HEBP2, OSGEPL1, RABEP2

Genes annotated directly: confidence 5, Cardiac proteome (21):
- ACO2 (aconitase 2)
- ACTC1 (actin alpha cardiac muscle 1)
- ALB (albumin)
- ATP5F1A (ATP synthase F1 subunit alpha)
- ATP5F1B (ATP synthase F1 subunit beta)
- CKM (creatine kinase, M-type)
- CKMT2 (creatine kinase, mitochondrial 2)
- ENO3 (enolase 3)
- FLNC (filamin C)
- HADHA (hydroxyacyl-CoA dehydrogenase trifunctional multienzyme complex subunit alpha)
- IDH2 (isocitrate dehydrogenase (NADP(+)) 2)
- LOC100737768 (hemoglobin subunit alpha-like)
- MDH2 (malate dehydrogenase 2)
- MYBPC3 (myosin binding protein C3)
- MYH7 (myosin heavy chain 7)
- MYL2 (myosin light chain 2)
- MYL3 (myosin light chain 3)
- OGDH (oxoglutarate dehydrogenase)
- PKM (pyruvate kinase M1/2)
- TF-2
- TPM1 (tropomyosin 1)

Genes annotated directly: confidence 2, Cardiac proteome (332):
ITIH4, VAPB, CCT6A, CYB5R1, IDH1, RAN, COL14A1, RPS16, RPS4X, ALDH4A1, SLC25A12, LRPPRC, LDHA, VCP, COMT, NIT2, RPL19, H2AX, AASS, HNRNPA1, EEF1D, CAT, KIF5B, RPS3A, PRDX6,
HSPA4, NDUFS3, GYS1, TMSB4X, CCT3, PSMA5, RPS8, ISOC2, RPS27A, TRAPPC9, COX5B, MACROD1, TPM2, VDAC2, LAP3, SEPTIN7, TUBB, CLIP1, QDPR, PRKAR1A, NAA50, ALDH6A1, SOD2, NDUFV1, A0A286ZUD7_PIG,
PDIA4, RPL6, NCL, RAB1A, RTN4, CAPZA2, ATP5IF1, YWHAZ, COX4I1, DDX39B, LAMB1, ADH5, NDUFA10, NDUFB9, MVP, CHCHD3, A2M, PSMC6, PCCB, NDRG2, SERBP1, COX6B1, HSP90AA1, FHL1, CTNNA1,
CALD1, LOC106504547, PPIF, SMPX, KLF13, PABPC4, RPL7, LMNB1, FHL2, ANK3, ATM, A0A287BQU9_PIG, RTCB, ATP5MF, OBSCN, H1-3, CA2, PACSIN3, CALU, COL6A3, ST13, PHB1, RPL18, A0A287ATV8_PIG, HINT1,
ANXA11, UNC45B, CLTC, VDAC3, SERPINC1, ACADS, ECI2, CDH2, CCT2, KGD4, GSTZ1, COQ6, IVD, PSMA1, LETM1, PDIA6, NDUFA8, NDUFA5, CP, CYB5R3, REEP5, HMGB1, GSTK1, ACOT9, LRPAP1,
ITIH1, STIP1, A0A5G2QBT0_PIG, PZP, TST, ECH1, PDHX, MYL5, COXFA4, LOC100621389, PSME1, BCS1L, UQCRQ, ATP5F1D, HNRNPM, MYL4, ILF3, DBI, AK3, HPX, SERPINA1, COX5A, ESD, GYG1, IARS2,
PGAM2, ME3, OAT, SMYD1, DBT, DCTN2, PHB2, MLIP, CCT8, SUCLG1, PSMC3, COQ8A, NCEH1, RPS3, C11orf1, CAVIN2, RPS9, EHD1, ACTN4, C4A, GPT, PCBP1, EIF5A, RPS7, DSP,
ACY1, ACSS3, ACTN2, FGB, CTNNB1, CFB, PRDX1, MYH1, EIF4H, TCP1, TIMM44, FABP5, CANX, FGG, SRSF4, TAGLN, YWHAB, CALM3, CCT7, YWHAG, NAXD, PRELP, DCTN1, ALDH3A2, ILK,
KYAT3, NACA, RPLP2, FKBP1A, CALR, KTN1, ABCB6, RPL15, ALDH5A1, PRKACA, FGA, CPT1B, LGALS1, HIBADH, PPP2R1A, LOC100522130, NEXN, NDUFS2, RPS19, PYGL, PTGES2, UBE2N, GPD1L, HNRNPK, AHSG,
LOC100514912, APOOL, LAMB2, HNRNPA3, CRAT, EZR, TPR, PCMT1, LOC102165761, NDUFA13, PFKL, EEF1G, HSDL2, RPS13, BDH1, LOC100524873, NIBAN1, SERPINB2, ADHFE1, COL6A2, FKBP3, EPB41L3, MRM1, NDUFA9, PAFAH1B1,
NIPSNAP3A, FGD4, RYR2, LONP1, NHLRC2, COX2, SLC25A11, CAV1, GLO1, AKR1A1, CYC1, SNRPD3, EIF3A, SPTB, RMDN1, NDUFV2, CCT4, F1STC2_PIG, AKR1B1, ATP5F1E, BCAT2, PFN1, FAM162A, ACTG1, HRG,
C3, RPL4, GC, SPR, SEPTIN2, UBA1, HMGCL, MICOS13, ACOT6, ANXA1, RPL5, A0A5G2QK97_PIG, TGM2, ITGB1, ACSF2, NPEPPS, PGM5, DAG1, A1BG, HMCN2, MAP4, LUM, ACO1, GPD2, NME2,
NDUFA2, HNRNPA2B1, ENO1, NDUFS6, EPRS1, PRKAR2A, NONO, TPM4, NPM1, ABHD11, HRC, AK2, COX6A2, ITIH2, CPT2, NDUFV3, ACOT13, NDUFB10, GLUD1, CCT5, ATP5ME, CALML4, TAGLN2, HSPG2, PDCD6IP,
OPA1, GDI2, TXN, RPL8, PLG, LAMC1, MIF

Genes annotated directly: confidence 3, Cardiac proteome (85):
- ACADL (acyl-CoA dehydrogenase long chain)
- ACADSB (acyl-CoA dehydrogenase short/branched chain)
- ACSL1 (acyl-CoA synthetase long chain family member 1)
- ACSS1 (acyl-CoA synthetase short chain family member 1)
- ACTA1 (actin alpha 1, skeletal muscle)
- AGL (amylo-alpha-1, 6-glucosidase, 4-alpha-glucanotransferase)
- AIFM1 (apoptosis inducing factor mitochondria associated 1)
- AK1 (adenylate kinase 1)
- ALDOC (aldolase, fructose-bisphosphate C)
- ANXA2 (annexin A2)
- ANXA5 (annexin A5)
- ANXA6 (annexin A6)
- ATP1A1 (ATPase Na+/K+ transporting subunit alpha 1)
- ATP2A1 (ATPase sarcoplasmic/endoplasmic reticulum Ca2+ transporting 1)
- ATP5MG (ATP synthase membrane subunit g)
- ATP5PB (ATP synthase peripheral stalk-membrane subunit b)
- CAMK2D (calcium/calmodulin dependent protein kinase II delta)
- CASQ2 (calsequestrin 2)
- CAST (calpastatin)
- CFL2 (cofilin 2)
- COQ9 (coenzyme Q9)
- CSRP3 (cysteine and glycine rich protein 3)
- DECR1 (2,4-dienoyl-CoA reductase 1)
- DES (desmin)
- DHRS4 (dehydrogenase/reductase 4)
- DLST (dihydrolipoamide S-succinyltransferase)
- DPYSL2 (dihydropyrimidinase like 2)
- DPYSL3 (dihydropyrimidinase like 3)
- ECHS1 (enoyl-CoA hydratase, short chain 1)
- EEF1A1 (eukaryotic translation elongation factor 1 alpha 1)
- EEF2 (eukaryotic translation elongation factor 2)
- EHD2 (EH domain containing 2)
- ETFA (electron transfer flavoprotein subunit alpha)
- ETFB (electron transfer flavoprotein subunit beta)
- ETFDH (electron transfer flavoprotein dehydrogenase)
- GATD3 (glutamine amidotransferase class 1 domain containing 3)
- HK1 (hexokinase 1)
- HP (haptoglobin)
- HSD17B10 (hydroxysteroid 17-beta dehydrogenase 10)
- HSP90AB1 (heat shock protein 90 alpha family class B member 1)
- HSP90B1 (heat shock protein 90 beta family member 1)
- HSPA5 (heat shock protein family A (Hsp70) member 5)
- HSPB6 (heat shock protein family B (small) member 6)
- HSPE1 (heat shock protein family E (Hsp10) member 1)
- IDH3B (isocitrate dehydrogenase (NAD(+)) 3 non-catalytic subunit beta)
- IDH3G (isocitrate dehydrogenase (NAD(+)) 3 non-catalytic subunit gamma)
- IMMT (inner membrane mitochondrial protein)
- LDHB (lactate dehydrogenase B)
- LMNA (lamin A/C)
- LOC106504545 (serpin A3-8)
- MSN (moesin)
- MYH11 (myosin heavy chain 11)
- MYOM1 (myomesin 1)
- MYOM2 (myomesin 2)
- NDUFS1 (NADH:ubiquinone oxidoreductase core subunit S1)
- NEBL (nebulette)
- NNT (nicotinamide nucleotide transhydrogenase)
- ORM1 (orosomucoid 1)
- OXCT1 (3-oxoacid CoA-transferase 1)
- PARK7 (Parkinsonism associated deglycase)
- PDIA3 (protein disulfide isomerase family A member 3)
- PDLIM1 (PDZ and LIM domain 1)
- PDLIM5 (PDZ and LIM domain 5)
- PEBP1 (phosphatidylethanolamine binding protein 1)
- PFKM (phosphofructokinase, muscle)
- PGAM1 (phosphoglycerate mutase 1)
- PGM1 (phosphoglucomutase 1)
- PLIN4 (perilipin 4)
- PPIA (peptidylprolyl isomerase A)
- PRDX2 (peroxiredoxin 2)
- PRDX3 (peroxiredoxin 3)
- PYGM (glycogen phosphorylase, muscle associated)
- SDHB (succinate dehydrogenase complex iron sulfur subunit B)
- SLC25A3 (solute carrier family 25 member 3)
- SUCLA2 (succinate-CoA ligase ADP-forming subunit beta)
- SUCLG2 (succinate-CoA ligase GDP-forming subunit beta)
- TLN1 (talin 1)
- TNNC1 (troponin C1, slow skeletal and cardiac type)
- TUBA4A (tubulin alpha 4a)
- TUFM (Tu translation elongation factor, mitochondrial)
- UQCRC1 (ubiquinol-cytochrome c reductase core protein 1)
- UQCRC2 (ubiquinol-cytochrome c reductase core protein 2)
- UQCRFS1 (ubiquinol-cytochrome c reductase, Rieske iron-sulfur polypeptide 1)
- VDAC1 (voltage dependent anion channel 1)
- VIM (vimentin)

Genes annotated directly: confidence 4, Cardiac proteome (38):
ACAA2, ACADM, ACADVL, ACAT1, AHNAK, APOA1, ATP5PO, CRYAB, CYCS, DLAT, DLD, FH, GAPDH, GOT1, GOT2, GPI, HADH, HADHB, HBB, HSPA8, HSPA9, HSPD1, IDH3A, LDB3, LDHB-2,
MDH1, PDHA1, PDHB, PGK1, PYGB, SDHA, SLC25A4, SPTAN1, SRL, TNNI3, TNNT2, TPI1, VCL

Identifier: BTO:0001629
Parent terms: part of heart ventricle
